Organism: Xenopus laevis
Source: Gene Ontology annotations
Aspect: molecular function
Evidence codes: ISS sequence or structural similarity

Genes annotated directly (1):
- nr4a1.L (nuclear receptor subfamily 4 group A member 1 L homeolog): enables, ISS

GO term: lipopolysaccharide binding
Binding to a lipopolysaccharide.
Identifier: GO:0001530
Synonyms: LPS binding
Parent terms: is a lipid binding; is a carbohydrate derivative binding
